Organism: Rattus norvegicus
Source: Gene Ontology annotations
Aspect: biological process
Evidence codes: ISO sequence orthology

Genes annotated directly (1):
- Entpd8 (ectonucleoside triphosphate diphosphohydrolase 8): acts upstream of or within, ISO

Further genes annotated to more specific terms (13):
Umps, Cmpk2, Ak3, Cmpk1, Dtymk, Cad, Ak5, Dhodh, Ak1, Ak4, Ak9, Ak2, Guk1

GO term: nucleoside diphosphate biosynthetic process
The chemical reactions and pathways resulting in the formation of a nucleoside diphosphate, a compound consisting of a nucleobase linked to a deoxyribose or ribose sugar esterified with diphosphate on the sugar.
Identifier: GO:0009133
Synonyms: nucleoside diphosphate anabolism; nucleoside diphosphate biosynthesis; nucleoside diphosphate formation; nucleoside diphosphate synthesis
Parent terms: is a nucleoside diphosphate metabolic process; is a nucleoside phosphate biosynthetic process
Child terms with annotated genes: purine nucleoside diphosphate biosynthetic process (5); pyrimidine nucleoside diphosphate biosynthetic process (7); ribonucleoside diphosphate biosynthetic process (11)
